Organism: Homo sapiens
Source: DisGeNET, all sources
Class: Disease or Syndrome

Score below 0.1, mostly text-mined (6):
- IFNG (interferon gamma)
- GZMB (granzyme B)
- HSPA4 (heat shock protein family A (Hsp70) member 4)
- CXCL8 (C-X-C motif chemokine ligand 8)
- IL10 (interleukin 10)
- CCL2 (C-C motif chemokine ligand 2)

Disease: Zoonotic form of cutaneous leishmaniasis
UMLS: C0276883
